Organism: Danio rerio
Source: Gene Ontology annotations
Aspect: molecular function
Evidence codes: IDA direct assay; IEA electronic annotation; ISS sequence or structural similarity

Genes annotated directly (5):
- ace2 (angiotensin converting enzyme 2): enables, ISS PMID:16777316
- cpa2: enables, IEA
- cpa6: enables, IDA PMID:20885977; IEA
- cpb1: enables, IEA
- cpb2: enables, IEA

Further genes annotated to more specific terms (19):
mindy1, zgc:153913, cpdb, agtpbp1, agbl5, pm20d1.2, cpxm2, agbl1, cpxm1a, cpda, cpxm1b, agbl4, prcp, agbl2, si:ch211-122f10.4, cpz, vash1, cpo, mindy2

GO term: carboxypeptidase activity
Catalysis of the hydrolysis of a single C-terminal amino acid residue from a polypeptide chain.
Identifier: GO:0004180
Parent terms: is a exopeptidase activity
Child terms with annotated genes: metallocarboxypeptidase activity (19); serine-type carboxypeptidase activity (2); cysteine-type carboxypeptidase activity (2)
